microRNA: mmu-miR-3098-3p
Species: Mus musculus
Database: DIANA-TarBase v9

Targets supported by HITS-CLIP (2):
- Ccm2 (cerebral cavernous malformation 2)
- Tgfbr1 (transforming growth factor, beta receptor I)
